Organism: Homo sapiens
Source: Enrichr library BioPlex 2017
Set type: proteins that physically interact with the named protein or belong to its complex
Resource: http://bioplex.hms.harvard.edu/

Genes (10):
FAM219A, WDFY1, MBOAT7, LOC100510688, ABCB8, PPP2R5D, POLD2, PTPRD, ATE1, NXF1

Set: GPR37
